Cell type: Splat_398, allen brain
Species: Homo sapiens
Database: Human Reference Atlas ASCT+B tables
Located in: gray matter of hindbrain
Organ: allen brain
References: Siletti, Kimberly et al. 2022. "Transcriptomic diversity of cell types across the adult human brain." bioRxiv. https://doi.org/10.1101/2022.10.12.511898; https://doi.org/10.1101/2022.10.12.511898

Gene markers (2):
CRNDE, PHOX2B
